Drugs and their targets in the Therapeutic Target Database (DSigDB)
Organism: Homo sapiens

MFMOme: inhibitor of ODC1
4-Hydroxylonchocarpin: inhibitor of ODC1
geneticin: inhibitor of ODC1
Zapotin: inhibitor of ODC1
N-PYRIDOXYL-GLYCINE-5-MONOPHOSPHATE: inhibitor of ODC1
EFLORNITHINE: inhibitor of ODC1
pyridoxine-5'-phosphate: inhibitor of ODC1
6-Heptyne-2,5-diamine: inhibitor of ODC1
Lonchocarpusone: inhibitor of ODC1
dfmo: inhibitor of ODC1; drug s of ODC1
CHEMBL1209776: inhibitor of ODC1
CHEMBL463206: inhibitor of ODC1
CHEMBL64322: agonist of OPRD1
Grandisine F: inhibitor of OPRD1
butorphanol: agonist of OPRD1; drug s of OPRD1
naltrexone: antagonist of OPRD1; drug s of OPRD1
nalbuphine: antagonist of OPRD1; drug s of OPRD1
Eseroline: inhibitor of OPRD1
aknadilactam: inhibitor of OPRD1
Ici 174864: inhibitor of OPRD1
grandisine D: inhibitor of OPRD1
AMINOFENTANYL: inhibitor of OPRD1
7-benzylidenenaltrexone: antagonist of OPRD1
TONAZOCINE MESYLATE: agonist of OPRD1
HYDROCODONE: agonist of OPRD1; drug s of OPRD1
hydromorphone: drug s of OPRD1
DADLE: agonist of OPRD1
6-cinnamoylhernandine: inhibitor of OPRD1
oxycodone: agonist of OPRD1; drug s of OPRD1
TIPP: antagonist of OPRD1
oxide: antagonist of OPRD1
Deltorphin II: inhibitor of OPRD1
Deltorphin A: inhibitor of OPRD1
4-[(3,4-dichlorobenzoyl)amino]-5-(dipentylamino)-5-oxopentanoate: agonist of OPRD1; drug s of OPRD1
SNC80: agonist of OPRD1
ICI 154129: antagonist of OPRD1
loperamide: drug s of OPRD1
8-carboxamidocyclazocine: inhibitor of OPRD1
codeine: agonist of OPRD1; drug s of OPRD1
CARBOXYFENTANYL: inhibitor of OPRD1
